Gene list: PMC6609962-DC181712SupplementaryData2.xlsx-Table S2 Hb Variants In MR-Unnamed 7 NR3C2
Species: Homo sapiens
Database: Enrichr library Rummagene transcription factors
Study: PMC6609962
Set type: gene sets mined from supplementary tables of open-access papers
Resource: https://rummagene.com/

Genes (17):
- ABO (ABO, alpha 1-3-N-acetylgalactosaminyltransferase and alpha 1-3-galactosyltransferase)
- AP3D1 (adaptor related protein complex 3 subunit delta 1)
- ATP2B4 (ATPase plasma membrane Ca2+ transporting 4)
- ATP5PO (ATP synthase peripheral stalk subunit OSCP)
- CACNA1C (calcium voltage-gated channel subunit alpha1 C)
- HBS1L (HBS1 like translational GTPase)
- HK1 (hexokinase 1)
- KIT (KIT proto-oncogene, receptor tyrosine kinase)
- LIPC (lipase C, hepatic type)
- NRG4 (neuregulin 4)
- PGS1 (phosphatidylglycerophosphate synthase 1)
- PIEZO1 (piezo type mechanosensitive ion channel component 1 (Er blood group))
- PRKAG2 (protein kinase AMP-activated non-catalytic subunit gamma 2)
- PRKCE (protein kinase C epsilon)
- SBF2 (SET binding factor 2)
- TRIM58 (tripartite motif containing 58)
- VEGFA (vascular endothelial growth factor A)
